HAS2 (Homo sapiens): relations recorded in MSigDB transcription factor motif sets

HAS2 has its expression controlled by BPTF; FOXA2; FOXD3; FOXJ2; FOXO3; FOXO4; HAND1; LEF1; LHX3; MAF; MECOM; MEF2A; NR1H3; NR1H4; PAX4; POU3F1; PRRX2; SP1; SREBF1; TCF4; ZEB1; ZHX2; ZIC3.